Piga
Mus musculus, miEAA, miRTarBase mature

microRNAs (8):
- mmu-let-7b-5p
- mmu-miR-3082-5p
- mmu-miR-329-3p
- mmu-miR-362-3p
- mmu-miR-466f-3p
- mmu-miR-466i-3p
- mmu-miR-466m-3p
- mmu-miR-466o-3p
